Organism: Rattus norvegicus
Source: Gene Ontology annotations
Aspect: biological process
Further genes annotated only to more specific terms: 330
Evidence codes: IEA electronic annotation

Genes annotated directly (2):
- Crb1 (crumbs cell polarity complex component 1): involved in, IEA
- Bmp4 (bone morphogenetic protein 4): involved in, IEA

GO term: sensory organ morphogenesis
Morphogenesis of a sensory organ. A sensory organ is defined as a tissue or set of tissues that work together to receive and transmit signals from external or internal stimuli. Morphogenesis is the process in which anatomical structures are generated and organized. Organs are commonly observed as visibly distinct structures, but may also exist as loosely associated clusters of cells that work together to perform a specific function or functions.
Identifier: GO:0090596
Parent terms: is a animal organ morphogenesis; part of sensory organ development
Child terms with annotated genes: ear morphogenesis (152); nose morphogenesis (2); tongue morphogenesis (14); eye morphogenesis (188)
